Organism: Homo sapiens
Source: PathWhiz, Enrichment Map gene sets

Genes (11):
- FARSA (phenylalanyl-tRNA synthetase subunit alpha)
- GOT1 (glutamic-oxaloacetic transaminase 1)
- GSTZ1 (glutathione S-transferase zeta 1)
- FAH (fumarylacetoacetate hydrolase)
- PAH (phenylalanine hydroxylase)
- FARSB (phenylalanyl-tRNA synthetase subunit beta)
- IL4I1 (interleukin 4 induced 1)
- HGD (homogentisate 1,2-dioxygenase)
- TAT (tyrosine aminotransferase)
- YARS1 (tyrosyl-tRNA synthetase 1)
- HPD (4-hydroxyphenylpyruvate dioxygenase)

Pathway: Phenylketonuria
Identifier: PW000119
